# Pyruvate carboxylase family (PC)

Organism: Homo sapiens
Source: HGNC gene groups

Pyruvate carboxylase (PC) is a nuclear encoded mitochondrial enzyme that catalyzes the conversion of pyruvate to oxaloacetate. PC is a biotinylated homotetramer that contains three major regions encompassing the biotin-carboxylase, transcarboxylation, and biotin-binding domains. References: PMID:9585002.

Members (1):
- PC (pyruvate carboxylase)

Identifier: HGNC group 3444
Parent terms: subgroup of Biotin-dependent carboxylases
